Organism: Homo sapiens
Source: ChEA3 tissue library, cervix
Content: genes co-expressed with the factor in samples of this tissue

Co-expressed genes (300):
ZNF451, RGPD8, ARGFXP2, MDM4, ZBED6, PDE4D, SMIM18, RBM15, PTPN4, CCT6A3P, ZBTB37, AC024560.3, DMXL1, RGR, TAF1D, ZNF655, ZNF780A, RP11-631M21.7, RBM12B, MPHOSPH9, PMS2P3, ERCC6L2, USP34, ZNF121, RABGGTB,
PUS7L, CEP295, ZNF207, CCDC144BP, TOR1AIP2, RP1-315G1.1, TRAPPC3L, ZNF37A, RP1-224A6.8, ZGRF1, PTCD3, RP5-966M1.4, ZNF621, KLHL11, APOL4, BIRC6, RP11-278C7.2, ZNF714, TIGD1, MON2, KCTD4, ZNF562, BRWD1, PCF11, OR7E162P,
MCM9, UBE2V2P4, ALG10B, RP11-317B17.4, EFHC1, B4GALNT2, ZYG11A, RP11-475E11.2, GK5, CTD-2026D20.3, ATAD5, TRNT1, KNTC1, ZBED5, HMGB1P7, S100PBP, SCAI, RP11-406H23.5, SLC4A7, KATNBL1P3, RP11-203I2.2, CDC42P1, EIF4A2, RP11-950K24.2, TIMM23B,
PANK3, LRIG2, HSPA8P19, CREBZF, TUBB4BP2, SHC4, SECISBP2, RP11-1070B7.3, HNRNPH1, SLC60A2, ARID2, SFMBT1, SULT1C5P, RBM5, AGO3, RP4-728D4.3, RP13-1056D16.2, NAA25, ANGEL2, PEX1, DDHD1, SLC16A4, ATM, MRE11, RPL23AP50,
RP3-408N23.4, SDHCP3, MED13L, ZNF791, SREK1, RP11-123N4.4, SCO1, RIMBP3C, RP11-793H13.12, IRGQ, CEP95, AC000081.2, RP11-453N18.1, FTH1P24, ZNF37BP, REV3L, KCTD9P1, RP3-415N12.1, CTD-2311M21.2, CCNJP2, NUDT13, RANBP17, RANBP2, SYDE2, RNF138P1,
RP11-646I6.3, TUT4, KDM5A, CCDC66, RP11-506H20.2, SHPRH, SLC35A3, UBR2, ANAPC1, MTO1, ATR, DNAJB7, SMCHD1, DPP8, PPP1R15B, ASH1L, PTBP2, RAD51AP1P1, CHML, PHB1P12, GDAP2, ZNF587B, CLHC1, ANKRD36, RGPD6,
ZNF623, SLC25A36, ZC3H11A, TTC14, CCDC169, PTAR1, NXNL2, RP11-214J9.1, CCDC122, SETD6, NHLRC2, SENP5, POTEF, COG8, UBN2, DGKE, N4BP2L2, TRPM7, GADL1, PAXBP1, FAM76B, TUBE1, RP11-322D14.1, ACOT11, REV1,
STAG3L2, RP11-674I16.1, MLH3, RP11-477E3.2, RP11-568G11.4, AKR1B15, MED13, PHIP, RP11-345I18.4, CFAP69, RP11-337A23.5, RP11-539G18.1, HERC4, RP11-493E3.1, CTD-2272D18.2, RPS20P15, PFN1P2, MBTD1, PRTG, NKTR, RP11-325L12.5, EPM2AIP1, SENP6, AVL9, ANAPC10P1,
PDE10A, MKLN1, GEN1, SMG1P7, NUFIP2, ZNF805, ZNF544, SRSF10, FANCB, RP11-792A8.1, CCT6A2P, ADAM32, CEP97, TARBP1, RP11-106D4.3, RP11-474D14.2, SLC25A16, FAM217A, RP11-449H3.1, MAT2A, MCM8, SMAD2, RPSAP16, TSEN2, MAPKAPK5,
RBM39, RP11-432M8.18, VCPIP1, TAS2R15P, BDP1, IMMP1LP1, RP11-673D15.8, ITPRIPL2, THADA, DNA2, RP11-160A9.3, RP11-578F21.1, VPS26BP1, B3GALNT2, NANOGP1, BMS1P1, TAS2R43, STAG3L5P, RP11-30L15.4, ZNF445, TAS2R64P, PTCH2, RP11-556O9.4, RPL23AP36, RP11-107K17.2,
SLC35F5, ANAPC5, USP24, MED17, TMC2, ERVW-1, METTL8, RPL31P58, WDR33, RP11-797J4.1, INTU, UBR5, POFUT3, TAS2R3, PRMT1P1, RPEP4, TASOR2, ATP5PBP1, TMEM161B, RP11-289A15.1, PHLPP2, ERVFRD-1, WDR11, SLC10A5, ZNF587,
ZNF852, TAS2R50, CLASP2, POLQ, RLIM, USP45, PCNX1, RP11-170L3.4, EFCAB13, RP11-177N22.2, LUC7L, OTUD3, RP11-562A8.1, HMGB3P21, AC064850.4, ZNF594, PDSS1P2, ZDBF2, NLK, CSPP1, CECR7, RP11-613C6.4, RNPC3, PIKFYVE, AC073052.1

Transcription factor: ZNF460 (zinc finger protein 460)
